Organism: Homo sapiens
Source: Enrichr library Rummagene signatures
Set type: gene sets mined from supplementary tables of open-access papers
Resource: https://rummagene.com/

Labelled down (112):
PGK2, CDH16, CHST1, MFAP4, VCAM1, SYNM, CDR2, TNP1, ACER3, LRAT, MCC, HSP90AB1, NRARP, PRM1, GSG1, TMEM119, CENPA, NLRP14, GYPA, DUSP8, MZB1, PEA15, MCAM, TMEM45B, MCM5,
TULP2, HSPA2, WNT2, ATF5, FABP9, OLFML3, SPATA19, COX8C, AARD, LDHC, HLA-DMA, GSTM1, VAT1, GDPD3, PRC1, PLAAT5, EDNRA, DNAJC5B, CKB, ODF1, LYPD4, ADAM32, NREP, SLC7A10, SMCP,
ADCY8, ODF2, UBQLN3, FKBP10, FSCN1, HSPA1A, TRMT1L, SPATA6, PHF7, SPG21, ACTL7A, AHSP, CX3CL1, SLC25A37, KDELR3, NT5C1B, DNAAF1, SNCA, SLC4A1, ZNRF4, CCND1, GSTM5, LBH, BEX2, PCOLCE,
NT5C1B-RDH14, COL12A1, TCF21, DDAH1, WNT3A, GAPDHS, DDX25, SIRPA, ANXA4, OAZ3, BEX1, PKIA, GJA5, HSP90AB3P, CCDC68, STBD1, SLC38A5, DNAJB1, NFIB, MMP15, SEC61G, GARNL3, GYPE, ALAS2, TMEM100,
SLAMF9, DYNLT2, SPON2, TDRD6, ST6GALNAC2, CLGN, GYPB, NUP210, SEMA4F, MEIS1, AKAP12, PRCP

Gene set: PMC5815852-elife-30842-fig2-data3.xls-down In 90Mg kg-Unnamed 1
Study: PMC5815852
